TCF12 (transcription factor 12)
Homo sapiens, DoRothEA

Confidence scale: A (highest, curated) to E (lowest, predicted from motifs or co-expression)

Confidence C, positive mode of regulation (77):
ABLIM1, ABR, ADGRL2, ANTXR2, ARHGAP23, ARHGEF3, ARID1B, BNC2, CAST, CCDC12, CEMIP2, CHD9, CLIP2, CNIH3, CRIM1, CTNNA1, CUEDC1, DAAM1, DIP2C, DPYSL2, ERC1, FNDC3B, FOXP1, FTO, GAS7,
HIVEP3, IQGAP2, ITPR2, JARID2, JAZF1, KDM2B, KLF13, LIMCH1, LIMS1, LPP, LRCH1, LTBP1, MACF1, MBNL1, MED15, NFIB, NRP2, PALLD, PARD3B, PC, PDE4D, PLCB1, PLXNA2, PPP3CA, PRICKLE2,
PRKCE, PRRC2B, PTK2, PTPRK, RAPGEF4, RBMS3, RBPJ, SBNO2, SERTAD2, SH3RF1, SLC37A1, SPATS2L, SVIL, TBC1D1, TCF4, TEAD1, THADA, TIAM2, TNRC6B, VGLL4, WIPF1, WWC1, WWTR1, ZBTB38, ZDHHC14,
ZFHX3, ZNF608
